# trans-synaptic signaling by endocannabinoid, modulating synaptic transmission (GO:0099553)

Organism: Homo sapiens
Source: miEAA, GO Annotations indirect mature

microRNAs (31):
hsa-miR-335-5p, hsa-miR-4719, hsa-miR-510-3p, hsa-miR-513b-5p, hsa-miR-548a-5p, hsa-miR-548ab, hsa-miR-548ad-5p, hsa-miR-548ae-5p, hsa-miR-548ak, hsa-miR-548am-5p, hsa-miR-548ap-5p, hsa-miR-548aq-5p, hsa-miR-548ar-5p, hsa-miR-548as-5p, hsa-miR-548au-5p, hsa-miR-548ay-5p, hsa-miR-548b-5p, hsa-miR-548bb-5p, hsa-miR-548c-5p, hsa-miR-548d-5p, hsa-miR-548h-5p, hsa-miR-548i, hsa-miR-548j-5p, hsa-miR-548n, hsa-miR-548o-5p,
hsa-miR-548w, hsa-miR-548y, hsa-miR-559, hsa-miR-582-3p, hsa-miR-6815-3p, hsa-miR-892b
